MP_ABNORMAL_FOREBRAIN_SIZE
Mus musculus, MSigDB 2026.2.Mm, Mammalian Phenotype Ontology

deviation from the average range of forebrain size compared to normal

Exact source: MP:0012137

Members (49):
- Vax1 (ventral anterior homeobox 1)
- Foxg1 (forkhead box G1)
- Ttc21b (tetratricopeptide repeat domain 21B)
- Pdpk1 (3-phosphoinositide dependent protein kinase 1)
- Ctnnb1 (catenin beta 1)
- Arnt (aryl hydrocarbon receptor nuclear translocator)
- Setd2 (SET domain containing 2)
- Pign (phosphatidylinositol glycan anchor biosynthesis, class N)
- Hesx1 (homeobox gene expressed in ES cells)
- Xpnpep1 (X-prolyl aminopeptidase (aminopeptidase P) 1, soluble)
- Arid1a (AT-rich interaction domain 1A)
- Cnbp (cellular nucleic acid binding protein)
- Lhx2 (LIM homeobox protein 2)
- Mtor (mechanistic target of rapamycin kinase)
- Steep1 (STING1 ER exit protein 1)
- Magoh (mago homolog, exon junction complex core component)
- Six3 (sine oculis-related homeobox 3)
- Kif20b (kinesin family member 20B)
- Dennd1a (DENN domain containing 1A)
- Csnk2a1 (casein kinase 2, alpha 1 polypeptide)
- Hspa5 (heat shock protein family A (Hsp70) member 5)
- Tcf7l1 (transcription factor 7 like 1 (T cell specific, HMG box))
- Wdfy3 (WD repeat and FYVE domain containing 3)
- Pak1ip1 (PAK1 interacting protein 1)
- Pogz (pogo transposable element with ZNF domain)
- Sf3b4 (splicing factor 3b, subunit 4)
- Tulp3 (TUB like protein 3)
- Axin1 (axin 1)
- Erf (Ets2 repressor factor)
- Akap13 (A kinase anchor protein 13)
- Lrp6 (low density lipoprotein receptor-related protein 6)
- Nr2e1 (nuclear receptor subfamily 2, group E, member 1)
- Hsd17b7 (hydroxysteroid (17-beta) dehydrogenase 7)
- Mboat7 (membrane bound O-acyltransferase domain containing 7)
- Tmem67 (transmembrane protein 67)
- Hhex (hematopoietically expressed homeobox)
- Dync2li1 (dynein cytoplasmic 2 light intermediate chain 1)
- Cripto (cripto, EGF-CFC family member)
- Cep63 (centrosomal protein 63)
- Ccnf (cyclin F)
- Phgdh (3-phosphoglycerate dehydrogenase)
- Gli3 (GLI-Kruppel family member GLI3)
- Ppil1 (peptidylprolyl isomerase (cyclophilin)-like 1)
- Otx2 (orthodenticle homeobox 2)
- Odad3 (outer dynein arm docking complex subunit 3)
- Lias (lipoic acid synthetase)
- Pgap1 (post-GPI attachment to proteins 1)
- Dkk1 (dickkopf WNT signaling pathway inhibitor 1)
- Cycs (cytochrome c, somatic)
